Organism: Homo sapiens
Source: Harmonizome dataset Pathway Commons Protein-Protein Interactions
Set type: interacting protein
Association: protein-protein associations from low-throughput or high-throughput protein-protein interaction data
Measurement: association by data aggregation

Genes (9):
- BARX1 (BARX homeobox 1)
- ETV5 (ETS variant transcription factor 5)
- FCMR (Fc mu receptor)
- GORAB (golgin, RAB6 interacting)
- HMGB1 (high mobility group box 1)
- HOXC9 (homeobox C9)
- MEIS1 (Meis homeobox 1)
- PBX1 (PBX homeobox 1)
- PKNOX1 (PBX/knotted 1 homeobox 1)

Gene set: HOXD9
homeobox D9. This gene belongs to the homeobox family of genes. The homeobox genes encode a highly conserved family of transcription factors that play an important role in morphogenesis in all multicellular organisms. Mammals possess four similar homeobox gene clusters, HOXA, HOXB, HOXC and HOXD, located on different chromosomes, consisting of 9 to 11 genes arranged in tandem. This gene is one of several homeobox HOXD genes located at 2q31-2q37 chromosome regions. Deletions that removed the entire HOXD gene cluster or 5' end of this cluster have been associated with severe limb and genital abnormalities. The exact role of this gene has not been determined. [provided by RefSeq, Jul 2008] (NCBI Entrez Gene Database, 3235)
Link: http://www.ncbi.nlm.nih.gov/gene/3235
